PUM2
Homo sapiens, Harmonizome dataset Pathway Commons Protein-Protein Interactions

pumilio RNA-binding family member 2. This gene encodes a protein that belongs to a family of RNA-binding proteins. The encoded protein functions as a translational repressor during embryonic development and cell differentiation. This protein is also thought to be a positive regulator of cell proliferation in adipose-derived stem cells. Alternate splicing results in multiple transcript variants. [provided by RefSeq, Sep 2013] (NCBI Entrez Gene Database, 23369)

Link: http://www.ncbi.nlm.nih.gov/gene/23369
Set type: interacting protein
Association: protein-protein associations from low-throughput or high-throughput protein-protein interaction data
Measurement: association by data aggregation

Genes (578):
INTS3, EXOC1, DDX19B, RPL36, AHNAK, NR2C2, CDK3, OXSR1, PPP1CA, HSP90AB1, SEPTIN9, BZW2, GCN1, ATG3, U2SURP, TARDBP, THOC2, CTNNA1, VPS33B, MAP2K3, EEF1A1, PLOD2, ARFGEF2, GULP1, GTF3C3,
PLEC, RPS6KB2, VBP1, EPPK1, TUBB1, DHX15, SCYL2, IQGAP1, EIF5B, POLE, CSK, UNC45A, RNF2, HNRNPF, RFC3, PAK1, PPP2R1A, MAGED2, DMAP1, RTCB, RPL31, PLRG1, RFC5, BLM, PTBP1,
PABPN1, NUP153, CPSF3, EML3, ILF3, SMC1A, DOCK2, TRIM28, TUFM, DAZ1, SRP72, NUP37, COPG1, DAZL, EXOC3, DHX9, GNA14, CPSF4, AURKA, HIRA, MRE11, KIF27, DAZ4, HIP1R, GEMIN4,
CHD7, PCBP2, RBM17, COPB1, PKN2, SRSF6, DDX23, HBS1L, KDM1A, GTPBP4, DDX39A, ARHGEF2, SQSTM1, DYNC1H1, DDX42, EXOC5, EXOSC6, NUF2, AFG2B, RBMX, EIF3F, DPF2, API5, KIF2C, THRAP3,
HNRNPA2B1, SRSF3, SNRNP40, SMARCC1, TBL1XR1, FLAD1, EBNA1BP2, BAZ1A, CCT3, HNRNPA1, RBM14, PSMD13, CPNE3, EIF3G, ACTR1A, HELLS, ACTR2, CDK12, CCNT1, TAOK1, DHX8, NDC80, RUVBL2, SUPV3L1, BUB1B,
RANBP2, CPSF2, SRSF11, HSPA5, EFTUD2, PELP1, UBL4A, AHCY, CHEK1, ACTB, PSMD11, ATG12, SNRNP200, NCAPD2, RING1, BRIX1, INTS12, RPL12, CAPG, RAD50, PICALM, SPTAN1, WDR5, CNOT1, EIF3E,
KIF11, ACTL6A, OSBPL3, HNRNPR, KIF4A, RPS18, EIF3L, FKBP4, SEPTIN7, PSMD12, SARS1, ETV6, NACC1, CCNB1, EIF3A, MSH6, SF3B4, RPS19, HDAC2, FUS, SRSF5, BZW1, DNAJC13, GTF3C4, MORF4L2,
DDX41, DDX3X, SRP54, DEPDC7, THOC1, MYO15B, RPL7A, CDKN2AIP, DDX46, EIF3M, SEH1L, EIF2S2, SF3B2, COPS3, RBM45, PSMC1, TRUB1, HNRNPA3, ANAPC1, PARVA, DCTN1, OSBPL6, EIF3C, NSF, ARAP1,
TIAL1, VIM, TUBGCP2, ANLN, BCLAF1, PSMC3, HLTF, HNRNPU, HSPA12A, TUBB, DDX21, UPF1, SF3B3, PSMD2, SNW1, MLH1, EXOC4, KPNB1, IPO9, VASP, NUCLEOLIN, PBRM1, PRPF8, CDC23, USP48,
MCL1, GATAD2A, KIFBP, NIPBL, OLA1, MSH2, ARCN1, CCT7, DOCK1, FHOD1, NSUN5, BTAF1, RPL19, RUVBL1, MED23, EIF4A3, PLK1, EPS8L2, EIF2S3, RPS6KA4, SNRPB2, SRP68, KHDRBS1, POLR2A, BUB1,
FOXC1, PRPF40A, TLN1, SPTBN1, PRKAG1, TUBA4A, MATR3, ETF1, SMARCC2, KMT2D, UPF2, KIF21A, LRRC47, CCT6A, RPS3, COPG2, TRIP12, ROCK2, BUB3, WDR18, TERF2, NANOS1, INTS13, TRAP1, SHOC2,
NUDC, ATG16L1, SF3A1, ATG16L2, KPNA1, DIAPH3, ARID1A, ENAH, RPS14, SRSF7, MLKL, TUBB4B, PSMC6, EIF3H, MAP2K7, YY1, SART1, RCOR1, COPS6, SRSF1, ILF2, TUBGCP3, HSP90AA1, CCT4, NIBAN2,
RIF1, RANGAP1, ARHGEF12, ATG5, RFC4, GATAD2B, SMC3, MBD3, RBM4, UBC, PABPC1, CHERP, IPO5, NCAPH, AQR, HNRNPD, MDN1, CCT2, UBE2N, SUGT1, SMARCE1, TRPS1, UBA5, DNAJA1, SMC4,
DDX19A, PDLIM7, HSPA8, WIZ, PCF11, FIP1L1, YBX3, U2AF1, G3BP2, DNM1L, HTATSF1, GSPT1, EHD1, AP3B1, HNRNPH1, ZNF638, HSPD1, WAPL, HSP90B1, SYMPK, NUP155, PPP2R1B, RBM10, SMARCA2, LRWD1,
CCT8, ADNP, POLR2E, RIOK1, MED4, PARVB, RPL23A, CSTF3, ARF4, KTI12, HERC2, DAZ3, SEC23B, CLP1, HDAC1, TAF12, UBR4, TSG101, EIF4G2, ZNRD2, PAXIP1, ARHGEF1, PHGDH, RAD21, NFU1,
YTHDC2, UBE2M, COPA, PUF60, TCP1, LIMD1, GSDME, PDCD6IP, CDC27, KPNA2, POLE4, SMCHD1, SFPQ, RBBP5, NCOR2, CHD8, TAF9, GTF3C1, PURA, ATRX, MYH9, EEFSEC, SRRM2, SNRPD3, RBM39,
DDX5, NOLC1, CPSF1, ELAVL1, CCT5, MAD1L1, RPLP0, ACIN1, FUBP1, ALMS1, HSPB1, SRP19, FASN, POLE3, CDC16, DDX39B, DOHH, SRSF2, PSMC2, CHD1L, PARP4, NONO, EIF3K, SRRM1, STAG1,
DIAPH1, AURKB, RBBP7, UBE2Q1, EIF4A1, DCTN2, NBN, TOX4, BCL7C, COPB2, TWF1, HNRNPA0, CCDC12, FERMT1, MORF4L1, SMARCAD1, FANCI, NR2F2, SHROOM3, PAK4, DDX17, PFKM, NR2F6, RALY, CKAP5,
NCOR1, SMARCA5, SMARCD1, HNRNPM, TUBA3E, DIDO1, EXOC2, CAPZA1, DSP, EIF3I, DYNC1LI2, SF3A3, SETX, BMI1, FYTTD1, COPS5, PSMC4, PIK3R4, PRPF19, HDLBP, SNUPN, SH3GLB1, LMNA, PNN, EIF3D,
GTF2I, PKP3, NFAT5, SYNCRIP, SNRNP70, PRKDC, METTL13, LDLRAP1, GOLGA1, MTA2, DRG1, MAP2K2, USP39, MVP, ANXA7, SND1, ORC2, RPL22, VRK1, TTK, RAD18, CTTN, XPO6, RPL8, EIF3B,
CDC73, GAK, POGZ, HNRNPK, PSMD3, INTS1, CUL1, NELFB, SEC31B, TMPO, PSMD1, SF3B1, LRRC40, PFKP, PWP1, CAND1, EIF2S1, SMARCB1, CDK9, CSE1L, RACGAP1, IKZF5, EXOSC10, TUBG1, CDK1,
WDR33, ATR, PSMC5, NELFCD, ABCF3, POLD1, LUC7L2, EXOC7, UCHL5, RBM15, LIMS1, ABCF1, ZNF326, IK, GTF3C2, AFG2A, CDC5L, RFC2, XRN2, TECPR1, ILK, RPL13, CHD3, TRIP13, RPL4,
SMN2, RPL3, BCAS2, FEN1, HNRNPC, SMC2, PRPF6, RAE1, U2AF2, NFIC, POLR1C, BABAM1, AP1B1, ARF5, CHD4, ORC3, BRD8, XRCC6, TUBB3, ATM, DNM2, DDX1, EHD4, RPS25, NCAPG,
CPSF7, HNRNPAB, APBB1IP
